Organism: Sus scrofa
Source: Gene Ontology annotations
Aspect: biological process
Evidence codes: IEA electronic annotation

Genes annotated directly (1):
- SLC22A5 (solute carrier family 22 member 5): involved in, IEA

GO term: sodium-dependent organic cation transport
The directed, sodium-dependent, movement of organic cations into, out of or within a cell, or between cells, by means of some agent such as a transporter or pore.
Identifier: GO:0070715
Parent terms: is a transmembrane transport
